Organism: Mus musculus
Source: miEAA, NPInter mature

microRNAs (2):
mmu-miR-6240 mmu-miR-96-5p

microRNA set: Cdc73
